Organism: Homo sapiens
Source: miEAA, miRTarBase mature

microRNAs (4):
- hsa-miR-1-3p
- hsa-miR-155-5p
- hsa-miR-92a-3p
- hsa-miR-92b-3p

microRNA set: ATP13A1
